Gene set: egg laying serotonin resistant WBPhenotype:0001068
Species: Caenorhabditis elegans
Database: WormEnrichr library Phenotypes WormBase 2018
Set type: genes associated with a phenotype

Genes (49):
- cnp-3 (Calcineurin-interacting protein 3)
- scpl-1 (CTD small phosphatase-like protein 1)
- egl-33
- sdc-1 (C2H2-type domain-containing protein;Zinc finger protein sdc-1)
- egl-26 (Egg-laying defective protein 26)
- egl-27 (Egg-laying defective protein 27;GATA-type domain-containing protein)
- tax-6 (Serine/threonine-protein phosphatase 2B catalytic subunit)
- exp-2 (BTB domain-containing protein)
- egl-32
- egl-28
- egl-21 (Carboxypeptidase E)
- unc-85 (putative histone chaperone asf-1)
- egl-20 (Protein Wnt)
- unc-53 (Adapter protein unc-53;Calponin-homology (CH) domain-containing protein)
- lin-29 (C2H2-type domain-containing protein;Zinc finger transcription factor lin-29)
- egl-38 (Paired box protein 5 homolog)
- egl-19 (Voltage-dependent L-type calcium channel subunit alpha)
- egl-17 (uncharacterized protein)
- egl-8 (1-phosphatidylinositol 4,5-bisphosphate phosphodiesterase;1-phosphatidylinositol 4,5-bisphosphate phosphodiesterase beta egl-8;Phosphoinositide phospholipase C)
- egl-13 (HMG box domain-containing protein;Transcription factor egl-13)
- unc-54 (Myosin-4)
- egl-31
- ser-1 (G-protein coupled receptors family 1 profile domain-containing protein)
- egl-36 (Potassium voltage-gated channel protein egl-36)
- paqr-2 (Adiponectin receptor protein)
- egl-37
- egl-14
- egl-23 (Potassium channel domain-containing protein)
- egl-4 (cGMP-dependent protein kinase;cGMP-dependent protein kinase egl-4)
- egl-24
- her-1 (Protein her-1)
- srf-9
- srf-8
- srf-4
- daf-4 (Cell surface receptor daf-4;Serine/threonine-protein kinase receptor;receptor protein serine/threonine kinase)
- egl-11
- mpz-1 (PDZ domain-containing protein)
- C05D2.11 (ncRNA)
- egl-15 (Myoblast growth factor receptor egl-15;receptor protein-tyrosine kinase)
- lin-7 (Protein lin-7 homolog)
- cnb-1 (EF-hand domain-containing protein;Protein phosphatase 2B regulatory subunit cnb-1)
- egl-6 (G-protein coupled receptors family 1 profile domain-containing protein)
- unc-59 (Septin)
- sem-3
- egl-30 (Guanine nucleotide-binding protein subunit alpha)
- egl-2 (Potassium voltage-gated channel protein eag)
- egl-12
- egl-9 (Hypoxia-inducible factor prolyl hydroxylase)
- egl-34
